Sp2 (Sp2 transcription factor)
Mus musculus, TFLink, small- and large-scale evidence

Targets (11):
Alox8, B4galnt1, Col2a1, Dhfr, Ets1, Hspa1b, Id3, Mgp, Mt3, Pcyt1a, Ucp2
